# spermatic cord torsion

Organism: Rattus norvegicus
Source: Rat Genome Database disease ontology annotations
Evidence codes: IEP expression pattern

The twisting of the SPERMATIC CORD due to an anatomical abnormality that left the TESTIS mobile and dangling in the SCROTUM. The initial effect of testicular torsion is obstruction of venous return. Depending on the duration and degree of cord rotation, testicular symptoms range from EDEMA to interrupted arterial flow and testicular pain. If blood flow to testis is absent for 4 to 6 h, SPERMATOGENESIS may be permanently lost.

Genes annotated directly (2):
- Gpx3 (glutathione peroxidase 3): treatment, IEP PMID:24440694
- Casp3 (caspase 3): IEP PMID:29250764

Identifier: DOID:11996
Synonyms: spermatic cord torsions; testicular torsion; testicular torsions; torsion of testicle; torsion of testicular cord; torsion of testis
Parent terms: is a testicular disease; is a male reproductive system disease
